Organism: Mus musculus
Source: miEAA, GO Annotations indirect mature

microRNAs (23):
mmu-miR-125b-5p, mmu-miR-126a-5p, mmu-miR-17-5p, mmu-miR-1912-3p, mmu-miR-210-3p, mmu-miR-324-5p, mmu-miR-326-3p, mmu-miR-344d-3p, mmu-miR-344e-3p, mmu-miR-410-3p, mmu-miR-425-5p, mmu-miR-466d-5p, mmu-miR-466h-5p, mmu-miR-466i-5p, mmu-miR-466j, mmu-miR-466k, mmu-miR-466l-5p, mmu-miR-466m-5p, mmu-miR-466n-5p, mmu-miR-669a-3-3p, mmu-miR-669a-3p, mmu-miR-669m-5p, mmu-miR-669o-3p

microRNA set: positive regulation of hh target transcription factor activity (GO:0007228)
